Phenotype: chemical compound accumulation: decreased (phosphate(3-))
Species: Saccharomyces cerevisiae S288C
Database: Saccharomyces Genome Database phenotype annotations
Parent terms: is a chemical compound accumulation: decreased

Genes whose perturbation gives this phenotype (1):
- VMA11 (H(+)-transporting V0 sector ATPase subunit c'): null, classical genetics, concentration of intracellular phosphate is lower than in wt cells PMID:32670247
